ZNF26 human tf ARCHS4 coexpression
Homo sapiens, Enrichr library ARCHS4 TFs Coexp

Set type: genes whose expression correlates most with the named gene across public RNA-seq samples
Resource: http://amp.pharm.mssm.edu/archs4

Genes (299):
MCF2L2, MORC4, KCNK6, CLN5, APOOL, KCNG4, PEX26, RP11-44M6.3, GTF2IRD2, TRIM41, CFAP69, FAM221A, MARVELD3, KIAA1328, ZNF793, TTC7B, ZNF562, C15orf40, FAM228B, SENP7, TPH1, CTD-2521M24.4, TCAF2, SPINK9, RP11-153M7.3,
ANKLE2, FTO, RP11-484L7.2, ATP1A4, ZNF383, MARVELD2, MAPKAPK5, SBF2, SLITRK5, FAM241A, PPARA, RP11-331G2.6, SLC27A5, MPLKIP, IGHVII-30-43, ZNF554, KLRD1, BTBD7P1, PEAK1, TMEM145, TSLIG3C, CNNM2, ZNF37BP, ADAMTSL3, CEP43,
SMAD2, CHST6, ORC4, HERC2P5, HERC2P8, AC073065.3, NEUROD2, HEPACAM, RP4-569D19.5, ZNF397, PDE11A, ZNF556, ZC3H11D, ZNF891, ZNF431, RPAP2, PCDHGA6, AGO3, ZC3H8, RIC8B, NEK8, ZNF506, MTHFD2P1, ZNF445, PDE4C,
P2RX5-TAX1BP3, PDZD7, ZNF382, SCLY, RAD51D, ZNF283, ZBTB8A, XKR9, KCNE4, NEK5, SPATA6L, SH2D3A, SHISA9, AFMID, ASPA, SHOX, RP11-93O17.2, RNFT2, SUZ12P1, GEMIN6, CACNA1A, C5AR2, SLC25A45, ASTN2, SLC35E3,
EFCAB12, DOCK7, GPR137C, GSTO2, KIR3DX1, ZNF333, HELB, AC006509.7, GPM6A, RPS6KA5, TMEM212, MOGAT3, NEDD4, NMNAT1, PCDHB1, IBA57, SPRYD4, DISP2, ZBTB20, ZNF665, LYPD5, MTO1, WDPCP, EFCAB11, ZNF674,
CYSLTR1, CCDC122, METTL2B, ORAI2, ADAMTS4, SPATA17, CCDC125, PRRG3, ZNF788P, ATXN3, ACOT11, MAB21L3, AP4S1, MPV17L, L2HGDH, ZNF70, CYB5R5, CCDC30, KCNJ3, DMAC2L, C2orf92, C4orf36, TRIM72, NKAP, GABPB2,
HNRNPA1P40, GALR1, EBPL, ARHGEF26, KB-1980E6.2, CD47, NUGGC, PPIAL4G, LRRC69, PARP15, FBXL18, CHST12, RAB12, RILPL1, RSKR, CNKSR3, XPNPEP3, ZNF419, MYO3B, ALG14, RPP14, SLC9A4, KIF6, CNTLN, KPNA5,
FRK, USP8, TOGARAM2, MYLK3, ZDHHC15, OLA1P3, RP11-113I24.1, TRIM73, SULT1B1, CNR2, C2orf81, ASB3, NDUFV3, GNRHR2, RP11-307A17.2, INTU, C2CD3, SPIRE2, CDKL5, OPHN1, ATP9B, CCDC144A, DNASE1, HLA-DQA1, ZNF493,
ZNF320, RP11-111M22.2, ABCC9, PGBD4, PCSK7, SFT2D2, LYRM4, PCDHA4, TBC1D8B, CHST5, ADAM32, TTC28, SLC14A2, PCNX2, SLC25A16, RAD54L2, MGC2752, LRRC57, SCAND2P, SLITRK4, ZNF688, FBXL20, ZNF527, KIN, RP11-229P13.2,
MBD5, KCNJ15, RP11-484L7.1, RP1-34L19.1, ABCA9, CLN3, ZKSCAN3, INO80C, LRAT, MACC1, RPS6KA6, MIPOL1, RP5-1000K24.2, METTL21A, NOPCHAP1, TMEM192, HYKK, RP11-153I24.5, MORN3, CACNA1D, RP11-10O17.1, MTRFR, ZNF471, CRYBB2P1, ZNF268,
ODF2L, KLHL33, ORC6, ZBTB8B, NPFFR1, YIPF4, KYNU, BLOC1S6, SLFN12L, HOOK3, TCEANC2, AP1M1, ZBTB25, NPM1P40, REXO1L1P, OPA3, CFAP54, ZNHIT1, PGM5P2, MGAT4C, RASGRP3, ACBD7, WTIP, FSIP2, BTBD9,
ZNF8, CMB9-22P13.1, CA5A, TLCD2, GMFB, SAG, CICP27, RASEF, KAT7, ME2, SSTR2, HCAR1, SRGAP1, FOXP1, GPLD1, HINFP, ATAD3C, PKD1L2, GDPGP1, TSLIG1, POLR2J3, SPACA6, TMEM182, ZNF713
